Transcription factor: ZNF607 (zinc finger protein 607)
Species: Homo sapiens
Database: TransmiR v3, ChIP-seq

Level 1: binding at a predicted promoter (39):
- hsa-mir-3180-4
- hsa-mir-5093
- hsa-mir-2467
- hsa-mir-626
- hsa-mir-1234
- hsa-mir-3921
- hsa-mir-21
- hsa-mir-7-3
- hsa-mir-153-1
- hsa-mir-1302-3
- hsa-mir-6752
- hsa-mir-4709
- hsa-mir-26a-1
- hsa-mir-6835
- hsa-mir-1302-10
- hsa-mir-1227
- hsa-mir-1301
- hsa-mir-3913-1
- hsa-mir-12136
- hsa-mir-3913-2
- hsa-mir-4728
- hsa-mir-4503
- hsa-mir-1538
- hsa-mir-5696
- hsa-mir-4696
- hsa-mir-7161
- hsa-mir-4520-2
- hsa-mir-6859-2
- hsa-mir-422a
- hsa-mir-12122
- hsa-mir-6789
- hsa-mir-4793
- hsa-mir-4485
- hsa-mir-4757
- hsa-mir-4440
- hsa-mir-486-1
- hsa-mir-4730
- hsa-mir-4441
- hsa-mir-4660

Level 2: binding at a promoter supported by high-throughput data (67):
- hsa-mir-1226
- hsa-mir-1236
- hsa-mir-1253
- hsa-mir-1278
- hsa-mir-1292
- hsa-mir-1302-4
- hsa-mir-1322
- hsa-mir-1914
- hsa-mir-2909
- hsa-mir-30b
- hsa-mir-30d
- hsa-mir-3115
- hsa-mir-3121
- hsa-mir-3177
- hsa-mir-320a
- hsa-mir-340
- hsa-mir-3651
- hsa-mir-3662
- hsa-mir-3680-1
- hsa-mir-4438
- hsa-mir-4515
- hsa-mir-4639
- hsa-mir-4644
- hsa-mir-4651
- hsa-mir-4720
- hsa-mir-4721
- hsa-mir-4727
- hsa-mir-4774
- hsa-mir-4782
- hsa-mir-4786
- hsa-mir-491
- hsa-mir-499a
- hsa-mir-5000
- hsa-mir-5001
- hsa-mir-5009
- hsa-mir-5089
- hsa-mir-5094
- hsa-mir-544b
- hsa-mir-548ar
- hsa-mir-558
- hsa-mir-578
- hsa-mir-579
- hsa-mir-586
- hsa-mir-591
- hsa-mir-6070
- hsa-mir-6125
- hsa-mir-636
- hsa-mir-640
- hsa-mir-647
- hsa-mir-6511b-2
- hsa-mir-6512
- hsa-mir-6516
- hsa-mir-6759
- hsa-mir-6766
- hsa-mir-6812
- hsa-mir-6816
- hsa-mir-6837
- hsa-mir-6848
- hsa-mir-6849
- hsa-mir-6859-3
- hsa-mir-6862-1
- hsa-mir-6862-2
- hsa-mir-6866
- hsa-mir-7111
- hsa-mir-762
- hsa-mir-877
- hsa-mir-939
